# nucleosome assembly (GO:0006334)

Organism: Saccharomyces cerevisiae
Source: YeastEnrichr library GO Biological Process 2018
Set type: genes annotated to a Gene Ontology biological process

Genes (18):
ASF1 CAC2 CSE4 FPR3 FPR4 HHT1 HIF1 HIR1 HIR2 HIR3 HPC2 MSI1 NAP1 RLF2 RTT106 SPT16 SPT6 VPS75
